Organism: Mus musculus
Source: DIANA-TarBase v9 (part 3 of 3)

Targets supported by HITS-CLIP, continued:
Racgap1, Rack1, Rad17, Rad21, Rad23b, Rad50, Rad51, Rad51ap1, Rad51b, Rad51c, Rad51d, Rad54l2, Rad9a, Rad9b, Rae1, Raf1, Rai1, Ralbp1, Ralgapa1, Ralgapa2, Ralgapb, Ralgds, Ralgps2, Ramp2, Ramp3,
Ranbp1, Ranbp10, Ranbp2, Ranbp3, Ranbp6, Ranbp9, Rangap1, Rap1b, Rap1gap2, Rap1gds1, Rap2a, Rap2b, Rap2c, Rapgef1, Rapgef2, Rapgef4, Rapgef5, Rapgef6, Raph1, Rara, Rarg, Rarres1, Rarres2, Rars1, Rars2,
Rasa1, Rasa2, Rasa4, Rasal3, Rasgef1a, Rasgef1b, Rasgrf2, Rasgrp1, Rasgrp2, Rasgrp3, Rasl10b, Rasl11b, Rassf1, Rassf2, Rassf3, Rassf4, Rassf5, Rassf8, Rassf9, Raver1, Raver2, Rb1, Rb1cc1, Rbak, Rbbp4,
Rbbp5, Rbbp6, Rbbp7, Rbbp8, Rbfox2, Rbks, Rbl1, Rbl2, Rbm10, Rbm12, Rbm12b2, Rbm14, Rbm15, Rbm15b, Rbm17, Rbm18, Rbm20, Rbm22, Rbm24, Rbm25, Rbm26, Rbm27, Rbm28, Rbm33, Rbm38,
Rbm39, Rbm4, Rbm41, Rbm45, Rbm47, Rbm48, Rbm5, Rbm6, Rbm7, Rbm8a, Rbms1, Rbms2, Rbms3, Rbmx, Rbp4, Rbpj, Rbpms, Rbpms2, Rbsn, Rc3h1, Rc3h2, Rcan1, Rcan2, Rcan3, Rcbtb1,
Rcbtb2, Rcc1, Rcc2, Rce1, Rchy1, Rcl1, Rcn1, Rcn2, Rcor1, Rcor2, Rcor3, Rcsd1, Rdh10, Rdh11, Rdh12, Rdh13, Rdh16, Rdh5, Rdh7, Rdm1, Rdx, Recql, Reep1, Reep3, Reep4,
Reep5, Rel, Rela, Relch, Rell1, Reln, Renbp, Reps2, Rere, Resf1, Rest, Retreg1, Retreg2, Retreg3, Retsat, Rev1, Rex1bd, Rexo2, Rfc1, Rffl, Rfk, Rfng, Rft1, Rftn1, Rfx1,
Rfx2, Rfx3, Rfx5, Rfx7, Rfxank, Rgl1, Rgma, Rgmb, Rgn, Rgs1, Rgs10, Rgs12, Rgs16, Rgs19, Rgs2, Rgs3, Rgs5, Rgs7bp, Rhbdd1, Rhbdf2, Rhbdl1, Rheb, Rhno1, Rhob, Rhobtb1,
Rhobtb2, Rhobtb3, Rhog, Rhoq, Rhot1, Rhot2, Rhpn2, Ric1, Rictor, Rida, Rif1, Rigi, Rilp, Rilpl2, Rimkla, Rimklb, Rimoc1, Rin2, Riok3, Riox1, Ripk1, Ripk2, Ripk3, Ripk4, Ripor1,
Ripor2, Rit1, Rlf, Rlig1, Rlim, Rmdn1, Rmdn2, Rmdn3, Rmi1, Rmnd5a, Rmnd5b, Rnase4, Rnase6, Rnaseh2b, Rnasel, Rnd3, Rnf10, Rnf103, Rnf11, Rnf111, Rnf113a1, Rnf114, Rnf115, Rnf122, Rnf123,
Rnf125, Rnf128, Rnf13, Rnf138, Rnf139, Rnf14, Rnf141, Rnf144b, Rnf145, Rnf146, Rnf149, Rnf152, Rnf157, Rnf166, Rnf167, Rnf169, Rnf180, Rnf181, Rnf19a, Rnf19b, Rnf2, Rnf20, Rnf213, Rnf214, Rnf215,
Rnf216, Rnf220, Rnf24, Rnf31, Rnf34, Rnf38, Rnf4, Rnf40, Rnf41, Rnf43, Rnf44, Rnf6, Rnf7, Rnft1, Rnh1, Rnls, Rnmt, Rnpc3, Rnpep, Rnpepl1, Ro60, Robo1, Robo2, Robo4, Rock1,
Rock2, Romo1, Ror1, Rora, Rorc, Rp2, Rpa1, Rpa3, Rpain, Rpap1, Rpap2, Rpe, Rpf2, Rpgr, Rpia, Rpl15, Rpl22, Rpl23a, Rpl31, Rpl32, Rpl37, Rpl3l, Rpl5, Rpl6, Rpl7,
Rpl7l1, Rpl8, Rpn1, Rpn2, Rpp14, Rpp25l, Rpp30, Rpp38, Rprd1a, Rprd1b, Rps13, Rps14, Rps19, Rps19bp1, Rps2, Rps27l, Rps5, Rps6ka3, Rps6ka4, Rps6ka5, Rps6kb1, Rps6kc1, Rps8, Rps9, Rptor,
Rpusd1, Rpusd2, Rrad, Rraga, Rragb, Rragc, Rragd, Rras, Rras2, Rrbp1, Rreb1, Rrm1, Rrm2, Rrm2b, Rrn3, Rrp12, Rrp15, Rrp1b, Rrp8, Rrs1, Rsad2, Rsbn1, Rsbn1l, Rsc1a1, Rsf1,
Rsl1d1, Rspry1, Rsrc2, Rsrp1, Rsu1, Rtca, Rtcb, Rtel1, Rtf1, Rtf2, Rtkn, Rtl10, Rtl5, Rtn1, Rtn3, Rtn4, Rtn4ip1, Rtn4r, Rtraf, Rttn, Rubcn, Rubcnl, Rufy1, Rufy2, Rufy3,
Rundc1, Rundc3b, Runx1, Runx1t1, Runx3, Rusc2, Ruvbl2, Rwdd2a, Rwdd2b, Rxra, Rxrb, Rxylt1, Rybp, Ryr2, S100a1, S100pbp, S1pr1, S1pr2, S1pr4, Saa2, Saa4, Sack1d, Sacm1l, Sacs, Sae1,
Safb, Safb2, Sall1, Sall2, Samd1, Samd4b, Samd8, Samhd1, Samm50, Samtor, Sap130, Sap30, Sap30l, Sar1a, Sar1b, Saraf, Sardh, Sars1, Sart1, Sart3, Sash1, Sash3, Sat1, Satb1, Satb2,
Sbds, Sbf1, Sbf2, Sbk1, Sbno1, Sbno2, Sc5d, Scaf1, Scaf11, Scaf8, Scai, Scamp1, Scamp2, Scamp3, Scamp5, Scap, Scara5, Scarb1, Scarb2, Sccpdh, Scd1, Scd2, Scfd1, Scg5, Scly,
Scmh1, Scml2, Scml4, Scn1a, Scn2a, Scn5a, Scn8a, Scnm1, Sco1, Scoc, Scp2, Scrn3, Scx, Scyl2, Scyl3, Sdad1, Sdc2, Sdc3, Sdc4, Sdcbp, Sdcbp2, Sdccag8, Sde2, Sdf2, Sdf2l1,
Sdf4, Sdha, Sdhaf2, Sdhaf3, Sdhaf4, Sdhb, Sdhc, Sdhd, Sdr39u1, Sds, Sec11a, Sec11c, Sec14l1, Sec14l2, Sec14l4, Sec16a, Sec16b, Sec22a, Sec22b, Sec22c, Sec23a, Sec23b, Sec24a, Sec24b, Sec24c,
Sec24d, Sec31a, Sec31b, Sec61a1, Sec61b, Sec62, Sec63, Secisbp2, Secisbp2l, Seh1l, Sel1l, Sel1l3, Selenof, Selenoh, Selenoi, Selenon, Selenoo, Selenop, Selenos, Selenot, Sell, Selp, Selplg, Sema4a, Sema4b,
Sema4c, Sema4d, Sema4f, Sema4g, Sema5a, Sema5b, Sema6b, Sema6c, Sema6d, Sema7a, Senp1, Senp2, Senp3, Senp5, Senp6, Senp7, Senp8, Sephs1, Sephs2, Sepsecs, Septin10, Septin11, Septin2, Septin3, Septin6,
Septin7, Septin9, Serbp1, Sergef, Serinc1, Serinc3, Serinc5, Serp1, Serpina10, Serpina12, Serpina1c, Serpina1d, Serpina3g, Serpina3k, Serpina3m, Serpina3n, Serpina6, Serpinb6a, Serpinb6b, Serpinb9, Serpinc1, Serpind1, Serpinf1, Serping1, Serpini1,
Sertad2, Sertad3, Sesn1, Sesn2, Sesn3, Sestd1, Setbp1, Setd1a, Setd1b, Setd2, Setd4, Setd5, Setd6, Setd7, Setdb1, Setdb2, Setx, Sez6, Sez6l2, Sf1, Sf3a1, Sf3a2, Sf3a3, Sf3b1, Sf3b2,
Sf3b3, Sf3b4, Sf3b5, Sf3b6, Sfmbt1, Sfmbt2, Sfpq, Sfr1, Sfrp2, Sfswap, Sft2d1, Sft2d1rt, Sft2d3, Sfxn1, Sfxn3, Sgcd, Sgk1, Sgk2, Sgk3, Sgms1, Sgms2, Sgo2a, Sgpl1, Sgpp1, Sgta,
Sh2b1, Sh2b3, Sh2d2a, Sh2d3c, Sh3bgrl3, Sh3bp2, Sh3bp5, Sh3d19, Sh3gl1, Sh3gl2, Sh3gl3, Sh3glb1, Sh3glb2, Sh3kbp1, Sh3pxd2a, Sh3pxd2b, Sh3rf1, Sh3rf2, Sh3tc1, Sh3yl1, Shank2, Shank3, Sharpin, Shb, Shcbp1,
Shisa4, Shisa5, Shld1, Shld2, Shmt2, Shoc2, Shprh, Shroom1, Shroom2, Shroom3, Shtn1, Siae, Siah1a, Siah1b, Siah2, Siah3, Sidt1, Sidt2, Sigirr, Siglec1, Sigmar1, Sik1, Sik2, Sik3, Sike1,
Sil1, Simc1, Sin3a, Sipa1, Sipa1l1, Sipa1l2, Sipa1l3, Sir2l1, Siral2, Sirpa, Sirpb1c, Sirt1, Sirt2, Sirt3, Sirt5, Sirt7, Sit1, Ska1, Ska2, Skap1, Skap2, Ski, Skic2, Skic3, Skida1,
Skil, Skp1, Skp2, Sla, Slain2, Slamf1, Slamf7, Slamf9, Slbp, Slc10a1, Slc10a2, Slc10a3, Slc10a5, Slc10a7, Slc11a1, Slc11a2, Slc12a2, Slc12a4, Slc12a6, Slc13a3, Slc15a3, Slc15a4, Slc16a1, Slc16a10, Slc16a12,
Slc16a13, Slc16a2, Slc16a3, Slc16a6, Slc16a7, Slc17a2, Slc17a5, Slc17a6, Slc18b1, Slc19a1, Slc19a2, Slc1a2, Slc1a4, Slc1a5, Slc20a1, Slc20a2, Slc22a1, Slc22a15, Slc22a23, Slc22a5, Slc22a7, Slc23a1, Slc23a2, Slc24a3, Slc25a1,
Slc25a10, Slc25a11, Slc25a12, Slc25a13, Slc25a14, Slc25a15, Slc25a16, Slc25a17, Slc25a22, Slc25a23, Slc25a24, Slc25a25, Slc25a26, Slc25a28, Slc25a3, Slc25a30, Slc25a32, Slc25a33, Slc25a37, Slc25a39, Slc25a4, Slc25a42, Slc25a44, Slc25a46, Slc25a47,
Slc25a51, Slc26a1, Slc26a2, Slc26a6, Slc27a1, Slc27a2, Slc27a5, Slc28a2b, Slc29a1, Slc29a3, Slc2a1, Slc2a2, Slc2a3, Slc2a6, Slc30a1, Slc30a10, Slc30a4, Slc30a5, Slc30a7, Slc30a9, Slc31a1, Slc31a2, Slc33a1, Slc33a2, Slc35a1,
Slc35a2, Slc35a3, Slc35a4, Slc35b1, Slc35b2, Slc35b3, Slc35b4, Slc35c1, Slc35d1, Slc35d3, Slc35e1, Slc35e2, Slc35f2, Slc35f5, Slc35f6, Slc35g1, Slc35h1, Slc36a1, Slc36a2, Slc36a4, Slc37a1, Slc37a2, Slc37a3, Slc37a4, Slc38a1,
Slc38a10, Slc38a12, Slc38a2, Slc38a3, Slc38a4, Slc38a7, Slc38a9, Slc39a10, Slc39a11, Slc39a13, Slc39a14, Slc39a3, Slc39a4, Slc39a6, Slc39a7, Slc39a8, Slc39a9, Slc3a1, Slc40a1, Slc41a1, Slc41a2, Slc43a2, Slc43a3, Slc44a1, Slc44a2,
Slc45a4, Slc47a1, Slc49a4, Slc4a10, Slc4a1ap, Slc4a2, Slc4a3, Slc4a4, Slc4a7, Slc50a1, Slc5a3, Slc5a5, Slc5a6, Slc61a1, Slc66a2, Slc6a1, Slc6a11, Slc6a13, Slc6a17, Slc6a6, Slc6a8, Slc71a2, Slc72a1, Slc75a1, Slc7a1,
Slc7a11, Slc7a2, Slc7a6, Slc8a1, Slc8a2, Slc8b1, Slc9a1, Slc9a6, Slc9a8, Slc9d1, Slco1b2, Slco2a1, Slco3a1, Slco4a1, Slco5a1, Slf1, Slf2, Slfn1, Slfn2, Slfn5, Slfn8, Slirp, Slit3, Slitrk2, Slk,
Slmap, Sltm, Slu7, Slx4, Smad1, Smad2, Smad3, Smad4, Smad5, Smad7, Smad9, Smap1, Smap2, Smarca2, Smarca4, Smarca5, Smarcad1, Smarcal1, Smarcc1, Smarcc2, Smarcd1, Smarcd2, Smc1a, Smc2, Smc5,
Smc6, Smchd1, Smco4, Smcr8, Smdt1, Smg1, Smg5, Smg6, Smg7, Smg8, Smg9, Smim12, Smim13, Smim15, Smim19, Smim20, Smim22, Smim26, Smim29, Smim3, Smim30, Smim7, Smim8, Smlr1, Smn1,
Smndc1, Smoc1, Smox, Smpd1, Smpd2, Smpd3, Smpd4, Smpdl3a, Smpdl3b, Sms, Smtn, Smtnl2, Smu1, Smug1, Smurf1, Smurf2, Smyd2, Smyd3, Smyd5, Snai3, Snap23, Snap25, Snap29, Snap47, Snap91,
Snapc1, Snapc2, Snapin, Snca, Snd1, Sned1, Snhg11, Snhg4, Snip1, Snn, Snph, Snrk, Snrnp200, Snrnp40, Snrnp70, Snrpa1, Snrpb2, Snrpd2, Snrpd3, Sntb1, Sntb2, Snupn, Snw1, Snx10, Snx12,
Snx13, Snx14, Snx16, Snx17, Snx18, Snx19, Snx2, Snx21, Snx24, Snx25, Snx27, Snx29, Snx3, Snx33, Snx4, Snx5, Snx6, Snx8, Snx9, Soat1, Sobp, Socs1, Socs3, Socs4, Socs5,
Socs6, Socs7, Sod1, Sod2, Son, Sorbs1, Sorbs2, Sord, Sorl1, Sort1, Sos1, Sos2, Sowahb, Sowahc, Sox5, Sox6, Sox9, Sp2, Sp3, Sp4, Spaca6, Spacdr, Spag5, Spag7, Spag9,
Sparc, Spart, Spast, Spata13, Spata2, Spata20, Spata2l, Spata6, Spata6l, Spats2l, Spcs2, Spcs3, Spdl1, Specc1l, Speg, Spen, Spg11, Spg7, Sphk2, Sphkap, Spi1, Spib, Spice1, Spidr, Spin4,
Spint2, Spn, Spns1, Spock1, Spock2, Spop, Spopl, Sppl2a, Sppl3, Spr, Spred1, Spred2, Sprtn, Spry1, Spry2, Spry4, Spryd4, Spsb1, Spsb2, Spsb4, Spta1, Sptan1, Sptb, Sptbn1, Sptbn2,
Sptlc1, Sptlc2, Sptssa, Spty2d1, Sqle, Sqor, Sra1, Srbd1, Srcap, Srcin1, Srd5a1, Srebf1, Srebf2, Srek1, Srf, Srgap2, Srgap3, Srgn, Sri, Srm, Srp14, Srp68, Srp72, Srp9, Srpk2,
Srpra, Srprb, Srr, Srrm1, Srrm2, Srrm4, Srrt, Srsf1, Srsf10, Srsf11, Srsf2, Srsf6, Srsf7, Srsf9, Ss18l1, Ssb, Ssbp3, Ssh1, Ssh2, Ssh3, Sspn, Ssr1, Ssr2, Ssr3, Ssr4,
Ssrp1, Ssu72, St3gal1, St3gal3, St3gal5, St3gal6, St6gal1, St6gal2, St7l, St8sia1, St8sia3, St8sia4, St8sia6, Stab1, Stab2, Stag1, Stag2, Stam, Stam2, Stambpl1, Stard3, Stard3nl, Stard4, Stard5, Stard7,
Stard9, Stat1, Stat2, Stat3, Stat4, Stat5a, Stat5b, Stat6, Stau1, Stau2, Stc1, Stc2, Steap3, Steap4, Steep1, Stil, Stim1, Stim2, Stimate, Sting1, Stip1, Stk10, Stk11, Stk17b, Stk24,
Stk25, Stk26, Stk35, Stk38, Stk38l, Stk39, Stk4, Stk40, Stmp1, Stoml1, Ston1, Stox2, Stra6l, Strada, Stradb, Strap, Strbp, Strip1, Strip2, Strn, Strn3, Strn4, Stt3a, Stt3b, Stub1,
Stx11, Stx12, Stx16, Stx17, Stx1b, Stx5a, Stx6, Stx8, Stxbp1, Stxbp2, Stxbp3, Stxbp4, Stxbp5, Sub1, Sucla2, Suclg1, Suco, Sufu, Sugct, Sugt1, Sumf1, Sumf2, Sumo3, Sun1, Sun2,
Supt16, Supt5, Supt6, Supt7l, Surf1, Surf4, Surf6, Susd6, Suv39h1, Suz12, Svil, Svip, Swap70, Swi5, Swsap1, Swt1, Syde1, Syde2, Syf2, Syk, Sympk, Syncrip, Syne1, Syne2, Syne3,
Syngr2, Syngr3, Synj1, Synm, Synpo2, Synpo2l, Synpr, Synrg, Sypl1, Sys1, Syt1, Syt11, Syt12, Syt16, Syt3, Syt5, Syvn1, Szrd1, Szt2, Tab1, Tab2, Tab3, Tacc1, Tacc2, Tacc3,
Taco1, Tada1, Tada2a, Tada2b, Tada3, Taf1, Taf12, Taf13, Taf15, Taf1b, Taf1d, Taf2, Taf3, Taf4, Taf4b, Taf5, Taf7, Taf8, Taf9b, Tagln2, Taldo1, Tamalin, Tanc1, Tanc2, Tango2,
Tango6, Tank, Taok1, Taok2, Taok3, Tap2, Tapbp, Tapbpl, Tarbp1, Tardbp, Tars1, Tars2, Tars3, Tas1r1, Tas2r143, Tasl2, Tasor, Tasor2, Tasp1, Tat, Tatdn2, Tatdn3, Tax1bp1, Tbc1d1, Tbc1d10b,
Tbc1d10c, Tbc1d13, Tbc1d14, Tbc1d15, Tbc1d16, Tbc1d20, Tbc1d22a, Tbc1d22b, Tbc1d23, Tbc1d24, Tbc1d25, Tbc1d2b, Tbc1d30, Tbc1d31, Tbc1d32, Tbc1d4, Tbc1d5, Tbc1d7, Tbc1d8, Tbc1d8b, Tbc1d9, Tbc1d9b, Tbcb, Tbcd, Tbce,
Tbcel, Tbck, Tbk1, Tbkbp1, Tbl1x, Tbl1xr1, Tbl2, Tbl3, Tbp, Tbpl1, Tbrg1, Tbrg4, Tbx20, Tbx21, Tbx5, Tbxas1, Tcaf1, Tcaim, Tceanc2, Tcerg1, Tcf12, Tcf20, Tcf25, Tcf7, Tcf7l1,
Tcf7l2, Tcirg1, Tcn2, Tcp11l2, Tdo2, Tdp2, Tdrd7, Tead2, Tec, Tecpr1, Tecr, Tedc1, Tef, Tefm, Tenm1, Tenm4, Tent4a, Tent5a, Tent5c, Tep1, Terf2, Terf2ip, Tert, Tes, Tesk1,
Tet1, Tet2, Tet3, Tex10, Tex15, Tex2, Tex261, Tex264, Tex30, Tfam, Tfap4, Tfdp1, Tfdp2, Tfe3, Tfg, Tfip11, Tfpi, Tfr2, Tfrc, Tg, Tgds, Tgfa, Tgfbi, Tgfbr1, Tgfbr2,
Tgfbr3, Tgfbrap1, Tgif2, Tgm2, Tgoln1, Tgs1, Thada, Thap1, Thap11, Thap12, Thap2, Thap4, Thbd, Them4, Them6, Themis, Thg1l, Thnsl2, Thoc1, Thoc2, Thoc3, Thoc5, Thoc6, Thoc7, Thop1,
Thpo, Thra, Thrsp, Thtpa, Thumpd1, Thumpd3, Thy1, Tia1, Tial1, Tiam1, Tiam2, Ticrr, Tie1, Tifab, Tigar, Tigd2, Tigit, Timd2, Timm10b, Timm13, Timm17a, Timm22, Timm29, Timm44, Timm50,
Timmdc1, Timp3, Tinf2, Tiparp, Tipin, Tiprl, Tirap, Tjp1, Tjp3, Tk1, Tk2, Tkfc, Tkt, Tlcd1, Tlcd2, Tlcd3a, Tlcd4, Tle1, Tle3, Tle4, Tle5, Tlk1, Tlk2, Tln1, Tlnrd1,
Tlr1, Tlr13, Tlr2, Tlr4, Tlr6, Tlr8, Tm2d1, Tm2d2, Tm4sf1, Tm4sf4, Tm6sf1, Tm7sf2, Tm7sf3, Tm9sf1, Tm9sf2, Tm9sf3, Tmbim1, Tmbim6, Tmc6, Tmc7, Tmc8, Tmcc1, Tmco6, Tmed1, Tmed3,
Tmed4, Tmed7, Tmed8, Tmed9, Tmeff1, Tmem101, Tmem106a, Tmem106b, Tmem109, Tmem11, Tmem115, Tmem121b, Tmem123, Tmem126a, Tmem127, Tmem128, Tmem129, Tmem131, Tmem131l, Tmem135, Tmem143, Tmem144, Tmem147, Tmem14c, Tmem150a,
Tmem154, Tmem156, Tmem161a, Tmem161b, Tmem164, Tmem165, Tmem167, Tmem167b, Tmem168, Tmem170b, Tmem176a, Tmem176b, Tmem177, Tmem178b, Tmem179b, Tmem18, Tmem183a, Tmem184b, Tmem184c, Tmem185a, Tmem185b, Tmem186, Tmem19, Tmem198b, Tmem201,
Tmem205, Tmem208, Tmem209, Tmem214, Tmem216, Tmem218, Tmem222, Tmem223, Tmem229b, Tmem230, Tmem234, Tmem237, Tmem242, Tmem243, Tmem245, Tmem248, Tmem25, Tmem256, Tmem26, Tmem260, Tmem263, Tmem268, Tmem273, Tmem33, Tmem38a,
Tmem39a, Tmem39b, Tmem41a, Tmem43, Tmem45a, Tmem50a, Tmem50b, Tmem51, Tmem59, Tmem60, Tmem63b, Tmem64, Tmem65, Tmem67, Tmem68, Tmem70, Tmem71, Tmem74b, Tmem86a, Tmem86b, Tmem87a, Tmem87b, Tmem8b, Tmem9, Tmem94,
Tmem98, Tmem9b, Tmod2, Tmod3, Tmpo, Tmppe, Tmprss6, Tmt1a, Tmt1b, Tmtc1, Tmtc2, Tmtc3, Tmtc4, Tmub1, Tmub2, Tmx1, Tmx3, Tmx4, Tnc, Tnf, Tnfaip1, Tnfaip2, Tnfaip3, Tnfaip8l2, Tnfrsf10b,
Tnfrsf11a, Tnfrsf13b, Tnfrsf14, Tnfrsf18, Tnfrsf1a, Tnfrsf1b, Tnfrsf21, Tnfrsf22, Tnfrsf23, Tnfrsf26, Tnfrsf4, Tnfrsf8, Tnfrsf9, Tnfsf10, Tnfsf11, Tnfsf8, Tnfsf9, Tnik, Tnip1, Tnip2, Tnip3, Tnks, Tnks2, Tnnc1, Tnni3,
Tnnt2, Tnpo2, Tnpo3, Tnrc18, Tnrc6a, Tnrc6b, Tnrc6c, Tns1, Tns2, Tns3, Tob1, Tob2, Togaram1, Tollip, Tom1l1, Tom1l2, Tomm34, Tomm40, Tomm40l, Tomm6, Tomm70a, Tonsl, Top1, Top2a, Top2b,
Top3a, Topbp1, Topors, Tor1a, Tor1aip1, Tor1aip2, Tor3a, Tor4a, Tox, Tpcn1, Tpcn2, Tpd52, Tpd52l2, Tpk1, Tpm1, Tpm2, Tpm3, Tpm3-rs7, Tpm4, Tpp1, Tpp2, Tpr, Tpra1, Tprg1l, Tprkb,
Tpst1, Tpst2, Tpx2, Tra2a, Tra2b, Trabd, Traf1, Traf3, Traf3ip2, Traf3ip3, Traf6, Traf7, Trafd1, Trak1, Trak2, Tram1, Tram1l1, Trap1, Trappc10, Trappc11, Trappc12, Trappc13, Trappc14, Trappc2b, Trappc4,
Trappc6a, Trappc8, Trappc9, Trat1, Trdmt1, Trdn, Trem2, Treml2, Trex1, Trhde, Triap1, Trib1, Trib2, Trib3, Trim11, Trim12c, Trim14, Trim16, Trim2, Trim21, Trim23, Trim24, Trim25, Trim27, Trim28,
Trim3, Trim30a, Trim32, Trim33, Trim34a, Trim35, Trim36, Trim37, Trim39, Trim44, Trim54, Trim55, Trim56, Trim59, Trim6, Trim63, Trim65, Trim68, Trim7, Trim72, Trim8, Trio, Trip10, Trip11, Trip12,
Trip13, Trip4, Trip6, Trmo, Trmt1, Trmt10a, Trmt1l, Trmt2a, Trmt2b, Trmt5, Trmt6, Trmt61a, Trnp1, Trnt1, Tro, Trp53, Trp53bp1, Trp53bp2, Trp53i11, Trp53inp1, Trp53inp2, Trpc4ap, Trpm4, Trpm7, Trps1,
Trpv2, Trrap, Trub1, Tsc1, Tsc2, Tsc22d1, Tsc22d2, Tsc22d3, Tsen34, Tsg101, Tshz1, Tsku, Tsn, Tsnax, Tspan11, Tspan12, Tspan13, Tspan14, Tspan2, Tspan3, Tspan4, Tspan5, Tspan7, Tspan9, Tspyl1,
Tspyl2, Tspyl3, Tspyl5, Tsr1, Tst, Tstd1, Tstd3, Ttbk2, Ttc14, Ttc17, Ttc19, Ttc21b, Ttc23, Ttc27, Ttc28, Ttc3, Ttc33, Ttc38, Ttc39b, Ttc39c, Ttc4, Ttc7, Ttc7b, Ttc8, Ttc9c,
Ttf1, Ttf2, Tti1, Ttll12, Ttll3, Ttll4, Ttll7, Ttn, Ttpa, Ttpal, Ttr, Ttyh1, Ttyh2, Ttyh3, Tuba1a, Tuba1b, Tuba1c, Tuba4a, Tuba8, Tubb4a, Tubb4b, Tubb5, Tubb6, Tube1, Tubgcp2,
Tubgcp3, Tubgcp5, Tubgcp6, Tulp4, Tusc2, Tut1, Tut4, Tut7, Tvp23b, Twf1, Twf2, Twsg1, Txk, Txlna, Txlnb, Txlng, Txn1, Txn2, Txndc11, Txndc12, Txndc15, Txndc17, Txndc5, Txnip, Txnrd1,
Txnrd2, Tyk2, Tyro3, Tyw2, U2af1, U2surp, Uap1, Uap1l1, Uba1, Uba2, Uba3, Uba5, Uba6, Uba7, Ubac1, Ubac2, Ubald1, Ubap1, Ubap2, Ubap2l, Ubash3a, Ubash3b, Ubc, Ube2a, Ube2b,
Ube2c, Ube2d1, Ube2d3, Ube2e3, Ube2f, Ube2g1, Ube2g2, Ube2h, Ube2i, Ube2j1, Ube2k, Ube2m, Ube2o, Ube2q1, Ube2q2, Ube2r2, Ube2s, Ube2t, Ube2w, Ube2z, Ube3a, Ube3b, Ube3c, Ube4a, Ube4b,
Ubfd1, Ubiad1, Ubl3, Ubl4a, Ubl5, Ubn1, Ubn2, Ubox5, Ubp1, Ubqln1, Ubqln2, Ubqln4, Ubr1, Ubr2, Ubr3, Ubr4, Ubr7, Ubtd1, Ubtf, Ubxn4, Ubxn6, Ubxn7, Uchl5, Uck2, Uckl1,
Ucp2, Ucp3, Ufc1, Ufd1, Ufl1, Ufm1, Ugcg, Ugdh, Uggt1, Ugp2, Ugt1a1, Ugt1a5, Ugt1a6b, Ugt1a7c, Ugt1a9, Ugt2b1, Ugt2b34, Ugt2b35, Ugt2b36, Ugt2b38, Ugt2b5, Ugt3a1, Uhmk1, Uhrf1, Uhrf2,
Uimc1, Ulbp1, Ulk1, Ulk3, Umps, Unc119b, Unc13a, Unc45a, Unc45b, Unc50, Unc5c, Unc93b1, Ung, Unk, Uox, Upf1, Upf2, Upf3b, Upp1, Upp2, Uqcc1, Uqcc4, Uqcr10, Uqcr11, Uqcrc2,
Uqcrfs1, Uqcrq, Urad, Urah, Urb2, Urgcp, Uroc1, Urod, Usb1, Use1, Usf1, Usf2, Uso1, Usp10, Usp12, Usp13, Usp14, Usp15, Usp16, Usp18, Usp19, Usp2, Usp20, Usp24, Usp25,
Usp28, Usp3, Usp30, Usp31, Usp32, Usp33, Usp34, Usp36, Usp37, Usp39, Usp4, Usp40, Usp42, Usp44, Usp45, Usp47, Usp48, Usp49, Usp5, Usp53, Usp6nl, Usp7, Usp8, Usp9x, Uspl1,
Ust, Utp14b, Utp15, Utp18, Utp20, Utp25, Utp3, Utp4, Utp6, Utrn, Uty, Uvrag, Uvssa, Uxs1, Vac14, Vamp2, Vamp3, Vamp4, Vamp8, Vangl1, Vapa, Vapb, Vars1, Vars2, Vasp,
Vat1, Vav2, Vav3, Vbp1, Vcam1, Vcan, Vcf1, Vcl, Vcp, Vcpip1, Vdac1, Vdac2, Vezf1, Vezt, Vgll4, Vhl, Vim, Vipas39, Vipr1, Virma, Vkorc1, Vkorc1l1, Vldlr, Vma21, Vma22,
Vmp1, Vnn3, Vopp1, Vps11, Vps13a, Vps13b, Vps13c, Vps13d, Vps16, Vps18, Vps25, Vps26a, Vps26b, Vps26c, Vps29, Vps33a, Vps33b, Vps35, Vps35l, Vps36, Vps37a, Vps37b, Vps37c, Vps39, Vps41,
Vps4a, Vps4b, Vps51, Vps52, Vps53, Vps54, Vps8, Vps9d1, Vrk1, Vrk2, Vrk3, Vsir, Vta1, Vti1a, Vti1b, Vtn, Vwa5a, Vwa5b2, Vwa8, Vxn, Wac, Wapl, Wars1, Wars2, Wasf2,
Washc1, Washc2, Washc3, Washc4, Washc5, Wasl, Wbp11, Wbp1l, Wbp2, Wbp4, Wdcp, Wdfy2, Wdfy3, Wdfy4, Wdhd1, Wdr1, Wdr11, Wdr12, Wdr18, Wdr20, Wdr24, Wdr3, Wdr33, Wdr35, Wdr36,
Wdr37, Wdr4, Wdr41, Wdr44, Wdr45, Wdr45b, Wdr46, Wdr47, Wdr48, Wdr5, Wdr55, Wdr59, Wdr6, Wdr7, Wdr70, Wdr75, Wdr76, Wdr82, Wdr83, Wdr89, Wdsub1, Wdtc1, Wfdc21, Wfikkn2, Wfs1,
Whamm, Whrn, Wif1, Wipf1, Wipf2, Wipi1, Wipi2, Wiz, Wls, Wnk1, Wnk2, Wnt9b, Wrap73, Wrn, Wrnip1, Wsb1, Wscd2, Wtap, Wwc1, Wwox, Wwp1, Wwp2, Wwtr1, Xab2, Xbp1,
Xdh, Xiap, Xirp1, Xirp2, Xkr8, Xndc1, Xpc, Xpnpep1, Xpnpep3, Xpo1, Xpo4, Xpo5, Xpo6, Xpo7, Xpot, Xpr1, Xrcc1, Xrcc2, Xrcc4, Xrcc5, Xrn1, Xrn2, Xtbd1, Xxylt1, Xylb,
Xylt1, Xylt2, Yaf2, Yap1, Yars1, Yars2, Ybx1, Ybx3, Yeats2, Yeats4, Yes1, Yif1a, Yif1b, Yipf1, Yipf2, Yipf3, Yipf4, Yipf5, Yipf6, Yju2, Yju2b, Ylpm1, Yme1l1, Yod1, Ypel2,
Ypel3, Ypel5, Yrdc, Ythdc2, Ythdf1, Ythdf2, Ythdf3, Ywhae, Ywhag, Ywhah, Ywhaq, Yy1, Zap70, Zbed6, Zbp1, Zbtb1, Zbtb10, Zbtb11, Zbtb14, Zbtb16, Zbtb18, Zbtb20, Zbtb21, Zbtb22, Zbtb24,
Zbtb25, Zbtb26, Zbtb33, Zbtb34, Zbtb37, Zbtb38, Zbtb39, Zbtb4, Zbtb40, Zbtb41, Zbtb42, Zbtb43, Zbtb44, Zbtb45, Zbtb46, Zbtb47, Zbtb5, Zbtb6, Zbtb7a, Zbtb7b, Zbtb8a, Zbtb9, Zc3h12c, Zc3h12d, Zc3h13,
Zc3h14, Zc3h15, Zc3h18, Zc3h4, Zc3h6, Zc3h7a, Zc3h7b, Zc3h8, Zc3hav1, Zc3hav1l, Zc3hc1, Zcchc10, Zcchc14, Zcchc17, Zcchc2, Zcchc24, Zcchc3, Zcchc4, Zcchc7, Zcchc8, Zcchc9, Zdhhc12, Zdhhc13, Zdhhc15, Zdhhc16,
Zdhhc17, Zdhhc18, Zdhhc2, Zdhhc20, Zdhhc21, Zdhhc23, Zdhhc3, Zdhhc5, Zdhhc6, Zdhhc7, Zdhhc8, Zdhhc9, Zeb1, Zeb2, Zer1, Zfand2a, Zfand3, Zfand5, Zfand6, Zfc3h1, Zfhx2, Zfhx3, Zfhx4, Zfp1, Zfp101,
Zfp106, Zfp11, Zfp110, Zfp119a, Zfp12, Zfp120, Zfp142, Zfp148, Zfp180, Zfp189, Zfp207, Zfp212, Zfp213, Zfp217, Zfp219, Zfp236, Zfp24, Zfp248, Zfp26, Zfp260, Zfp266, Zfp275, Zfp280b, Zfp280c, Zfp280d,
Zfp281, Zfp282, Zfp287, Zfp292, Zfp3, Zfp317, Zfp318, Zfp319, Zfp322a, Zfp326, Zfp334, Zfp335, Zfp346, Zfp36, Zfp362, Zfp367, Zfp36l1, Zfp36l2, Zfp385a, Zfp39, Zfp395, Zfp397, Zfp398, Zfp40, Zfp407,
Zfp41, Zfp410, Zfp414, Zfp418, Zfp445, Zfp451, Zfp46, Zfp462, Zfp467, Zfp472, Zfp473, Zfp507, Zfp512, Zfp512b, Zfp513, Zfp516, Zfp518a, Zfp518b, Zfp52, Zfp521, Zfp53, Zfp532, Zfp560, Zfp568, Zfp574,
Zfp592, Zfp597, Zfp598, Zfp60, Zfp606, Zfp607a, Zfp608, Zfp609, Zfp618, Zfp622, Zfp623, Zfp628, Zfp629, Zfp638, Zfp64, Zfp641, Zfp644, Zfp646, Zfp652, Zfp653, Zfp654, Zfp655, Zfp664, Zfp668, Zfp687,
Zfp692, Zfp7, Zfp703, Zfp704, Zfp706, Zfp707, Zfp710, Zfp715, Zfp719, Zfp738, Zfp74, Zfp746, Zfp760, Zfp763, Zfp770, Zfp772, Zfp773, Zfp775, Zfp777, Zfp799, Zfp800, Zfp809, Zfp827, Zfp830, Zfp831,
Zfp839, Zfp84, Zfp850, Zfp866, Zfp874a, Zfp91, Zfp92, Zfp93, Zfp950, Zfp952, Zfp955a, Zfp958, Zfp959, Zfp97, Zfp995, Zfpl1, Zfpm2, Zfr, Zfta, Zftraf1, Zfx, Zfyve1, Zfyve16, Zfyve21, Zfyve26,
Zfyve9, Zgrf1, Zhx1, Zhx2, Zhx3, Zic5, Zik1, Zkscan1, Zkscan17, Zkscan3, Zkscan7, Zmat2, Zmat3, Zmiz1, Zmiz2, Zmpste24, Zmym1, Zmym2, Zmym3, Zmym4, Zmynd11, Zmynd8, Znfx1, Znhit3, Znrf1,
Znrf2, Znrf3, Zranb1, Zranb2, Zranb3, Zrsr1, Zrsr2, Zscan21, Zscan26, Zscan29, Zswim1, Zswim3, Zswim4, Zswim6, Zswim8, Zw10, Zwilch, Zwint, Zxdb, Zxdc, Zyg11b, Zyx, Zzef1, Zzz3

Targets supported by HITS-CLIP, qCLASH (122):
Mink1, Psip1, Slc39a1, Atp6v0e, Mtmr14, Ddx3x, Cdk6, Bcl2, Urb1, Tmf1, Cic, Smc3, Dcp1a, Pdzd8, Rgp1, Rdh14, Mre11a, Rnf168, Wee1, Cltc, Fxr2, Wdr26, Lztr1, Sqstm1, Uqcrc1,
Pfn1, Wdr43, Rplp1, Pim1, Supv3l1, Tcp1, Nfe2l1, Kpna3, Gatd3a, Nedd4, Cdc25a, Nop56, Rfwd3, Bcap29, Nup153, Tpt1, Nucks1, Kdm5c, Casp2, Rpl4, Clint1, Tap1, Knop1, Ndc1, Ubr5,
Nsd1, Rev3l, Mtr, Mettl1, Sft2d2, Rpl14, Reps1, Macf1, Rpa2, Arl8a, Pdia4, Grap, Hddc2, Snrpb, Scaf4, Narf, Gak, Gigyf1, Tnpo1, Reck, Eaf1, Mdc1, Ago2, Pou2af1, Abcb8,
Tmem38b, Gmfb, Mmachc, Sp1, Atp5f1b, Rpl10a, Scpep1, Mettl4, Tent4b, Scrib, Psmc6, Rplp0, Slc3a2, Spryd3, Mthfd1, Lmtk2, Srpk1, Cdk8, Gm20431, Tcf4, Dscc1, Cd69, Cacul1, Ndor1, Ipo7,
Hspa4, Mtrex, Zfp871, Agfg1, Foxk1, Pfas, Slc25a36, St13, Atxn3, Mcl1, Cdkn1b, Usp22, Rprd2, Vegfa, Phactr2, Arih1, Cd19, Bccip, Snx30, Mia3, Cpsf7, Usp38

Targets supported by HITS-CLIP, qPCR (1):
- Ifng (interferon gamma)

Targets supported by qCLASH (13):
Dvl2, Erlec1, Ftl1, Grpel2, Hmga1b, Ppia, Rpl13, Rpl41, Rpl7a, Tdg, Tspan31, Tusc3, Vmn1r43

microRNA: mmu-miR-15a-5p
